Organism: Homo sapiens
Source: Harmonizome dataset CTD Gene-Chemical Interactions
Set type: chemical
Association: gene-chemical associations by manual literature curation
Measurement: association by literature curation

Genes (9):
IL2RA, IL2RB, IL10, MAPK3, IFNG, MAPK1, SOCS3, IL2RG, IL2

Gene list: Organothiophosphates
Link: http://ctdbase.org/detail.go?type=chem&acc=D063086
